synaptic vesicle lumen
Homo sapiens, SynGO expert annotations, shown on human orthologs

Identifier: GO:0034592
Parent terms: under synaptic vesicle

Genes annotated directly (1):
- PENK (proenkephalin): (Intact tissue, Antibody, Electron Microscopy) PMID 8847409
